Organism: Homo sapiens
Source: Harmonizome dataset Tabula Sapiens Gene-Cell Associations
Set type: cell type
Association: gene-cell type associations by differential expression of gene across cell types
Measurement: gene expression by RNA-seq

Genes (100):
NPIPA2, NPIPA3, MYBL2, TNFRSF17, ABCB9, ZBTB32, KIF11, SH2B2, SHCBP1, CENPU, CLSPN, CD38, SKA1, ITGB7, CDCA5, CPNE5, SUB1, NUSAP1, PHF19, TK1, UHRF1, RRM2, VOPP1, MKI67, BUB1,
UBE2J1, CDT1, ASF1B, CCNA2, CENPA, WDR76, CDC45, KIFC1, MCM5, APOBEC3G, NDC80, GTSE1, CDKN3, NCAPH, BIRC5, NCAPG, IRF4, STIL, CHAC2, KIF2C, E2F2, AURKB, TROAP, FANCA, MELK,
BMP8B, PLK1, ARHGAP11A, CHAF1A, ZWINT, MCM7, HMMR, BAK1, CLPTM1L, FEN1, TOR3A, ISG20, GINS2, TXNDC11, SDF2L1, EZH2, FOXM1, PKMYT1, HELLS, LRR1, DERL3, LTK, TCF19, SEC11C, PIF1,
TPX2, GTSF1, MZB1, TRIP13, CCDC167, TYMS, SLAMF7, CCNB1, HSH2D, CCNF, POLE2, SMC4, SPC24, CCNB2, IGLL5, KIF14, NUGGC, MCM4, DNAJB11, GLCCI1, ADAM19, GPRC5D, QPCTL, DERL1, PIM2

Gene list: Blood-plasma cell
plasma cell from blood associated with CL_0000786 (Tabula Sapiens)
